GO term: heparan sulfate proteoglycan biosynthetic process
Species: Homo sapiens
Database: Gene Ontology annotations
Description: The chemical reactions and pathways resulting in the formation of heparan sulfate proteoglycans, which consist of a core protein linked to a heparan sulfate glycosaminoglycan. The heparan sulfate chain is composed of the repeating disaccharide unit beta-(1,4)-N-acetyl-D-glucosamine-alpha-(1,4)-hexuronic acid, the former being either sulfated or deacetylated on its amino group as well as sulfated on one of its hydroxyl groups, and the latter being e a mixture of sulfated and nonsulfated D-glucuronic and L-iduronic acids. Heparan sulfate chains are covalently linked to serine/threonine residues (O-linked) of the core protein via a tetrasaccharide linker sequence (xylose-galactose-galactose-glucuronate).
Identifier: GO:0015012
Synonyms: heparan sulfate proteoglycan anabolism; heparan sulfate proteoglycan biosynthesis; heparan sulfate proteoglycan formation; heparan sulfate proteoglycan synthesis; heparan sulphate proteoglycan biosynthesis; heparan sulphate proteoglycan biosynthetic process
Parent terms: is a proteoglycan biosynthetic process; is a heparan sulfate proteoglycan metabolic process; is a protein O-linked glycosylation via xylose
Child terms with annotated genes: glycosaminoglycan-protein linkage region biosynthetic process (4)
Aspect: biological process
Evidence codes: IBA biological aspect of ancestor; IDA direct assay; IEA electronic annotation; IMP mutant phenotype; ISS sequence or structural similarity; NAS non-traceable author statement; TAS traceable author statement

Genes annotated directly (25):
- EXTL2 (exostosin like glycosyltransferase 2): involved in, IEA
- EXTL1 (exostosin like glycosyltransferase 1): involved in, IDA PMID:11390981; IEA
- HS2ST1 (heparan sulfate 2-O-sulfotransferase 1): involved in, IBA
- HS6ST2 (heparan sulfate 6-O-sulfotransferase 2): involved in, TAS; IBA; IEA
- NDST4 (N-deacetylase and N-sulfotransferase 4): involved in, IBA; IEA
- GLCE (glucuronic acid epimerase): involved in, IDA PMID:20118238; IDA PMID:30872481; IEA; ISS; 1 more
- HS6ST3 (heparan sulfate 6-O-sulfotransferase 3): involved in, IBA
- DSE (dermatan sulfate epimerase): involved in, IEA
- B3GAT3 (beta-1,3-glucuronyltransferase 3): acts upstream of or within, IDA PMID:21763480 | involved in, IMP PMID:25893793
- CSGALNACT1 (chondroitin sulfate N-acetylgalactosaminyltransferase 1): involved in, NAS PMID:11514575
- HS6ST1 (heparan sulfate 6-O-sulfotransferase 1): involved in, TAS PMID:9535912; TAS; IBA
- EXTL3 (exostosin like glycosyltransferase 3): involved in, IDA PMID:11390981; IMP PMID:17761672; IDA PMID:28132690; IDA PMID:28148688; 2 more
- B3GALT6 (beta-1,3-galactosyltransferase 6): involved in, IMP PMID:23664118; IEA
- XYLT1 (xylosyltransferase 1): involved in, IMP PMID:17189265; IBA; IEA
- HS3ST5 (heparan sulfate-glucosamine 3-sulfotransferase 5): involved in, IDA PMID:12138164; IDA PMID:12907690; TAS
- EXT1 (exostosin glycosyltransferase 1): involved in, IDA PMID:10639137; IMP PMID:17761672; IDA PMID:36593275; IDA PMID:9620772; 2 more
- UGDH (UDP-glucose 6-dehydrogenase): involved in, ISS; IEA
- XYLT2 (xylosyltransferase 2): involved in, IMP PMID:17189265; IMP PMID:26027496; IBA; IEA
- SLC35D2 (solute carrier family 35 member D2): acts upstream of positive effect, IMP PMID:15082721
- NDST2 (N-deacetylase and N-sulfotransferase 2): involved in, TAS; IBA; IEA
- NDST3 (N-deacetylase and N-sulfotransferase 3): involved in, IDA PMID:9915799; IBA; IEA
- HS3ST3B1 (heparan sulfate-glucosamine 3-sulfotransferase 3B1): involved in, TAS PMID:9988767; TAS PMID:9988768; TAS; IEA
- EXT2 (exostosin glycosyltransferase 2): involved in, IMP PMID:17761672; IDA PMID:36593275; IEA
- HS3ST4 (heparan sulfate-glucosamine 3-sulfotransferase 4): involved in, IEA
- NDST1 (N-deacetylase and N-sulfotransferase 1): involved in, TAS; ISS; IBA; IEA

Genes annotated directly: involved in, TAS; IEA (4):
HS3ST3A1 HS3ST2 HS3ST1 HS3ST6

Complexes and other annotated entities (1):
- EXT1-EXT2 heparan sulfate biosynthesis complex: involved in, IDA PMID:36593275

Further genes annotated to more specific terms (1):
B4GALT7
